taste receptor binding
Xenopus tropicalis, Gene Ontology annotations

Binding to a taste receptor.

Identifier: GO:0031883
Parent terms: is a G protein-coupled receptor binding
Aspect: molecular function
Evidence codes: IBA biological aspect of ancestor

Genes annotated directly (1):
- reep2 (receptor accessory protein 2): enables, IBA
